Organism: Homo sapiens
Source: Harmonizome dataset DisGeNET Gene-Disease Associations
Set type: disease
Association: gene-disease associations curated from genetic association studies
Measurement: genetic association by data aggregation from genome-wide association and other genetic association studies

Genes (8):
- ABL1 (ABL proto-oncogene 1, non-receptor tyrosine kinase)
- BCR (BCR activator of RhoGEF and GTPase)
- EXOSC5 (exosome component 5)
- FLT3 (fms related receptor tyrosine kinase 3)
- GSTK1 (glutathione S-transferase kappa 1)
- IL2 (interleukin 2)
- PTK2B (protein tyrosine kinase 2 beta)
- SLCO6A1 (solute carrier organic anion transporter family member 6A1)

Gene set: Recurrent Chronic Myelogenous Leukemia, Bcr-Abl1 Positive
Link: https://www.disgenet.org/browser/0/1/0/C0278787
